Factor: STAT5B (signal transducer and activator of transcription 5B) (part 6 of 8)
Species: Homo sapiens
Database: GTRD 20.06
Method: at least one ChIP-seq meta-cluster of the factor in the promoter, -1000 to +100 bp from the transcription start site

Bound genes, continued:
MAFTRR, MAGED1, MAGEF1, MAGEH1, MAGI1, MAGI2, MAGI2-AS3, MAGI3, MAGIX, MAGOH, MAGOH-DT, MAGOHB, MAGT1, MAHAC, MAIP1, MAJIN, MAK, MAK16, MAL, MAL2, MALAT1, MALL, MALRD1, MALSU1, MALT1,
MALT1-AS1, MAMDC2-AS1, MAML1, MAML2, MAML3, MAMLD1, MAMSTR, MAN1A1, MAN1A2, MAN1B1, MAN1B1-DT, MAN1C1, MAN2A1, MAN2A2, MAN2B1, MAN2B2, MAN2C1, MANBA, MANBAL, MANCR, MANEA, MANEA-DT, MANEAL, MANF, MANSC1,
MANSC4, MAOA, MAP10, MAP1A, MAP1LC3A, MAP1LC3B, MAP1LC3B2, MAP1S, MAP2, MAP2K1, MAP2K2, MAP2K3, MAP2K4, MAP2K5, MAP2K5-DT, MAP2K6, MAP2K7, MAP3K1, MAP3K10, MAP3K11, MAP3K12, MAP3K13, MAP3K14, MAP3K2, MAP3K2-DT,
MAP3K20, MAP3K21, MAP3K3, MAP3K4, MAP3K4-AS1, MAP3K5, MAP3K6, MAP3K7, MAP3K7CL, MAP3K8, MAP3K9, MAP3K9-DT, MAP4, MAP4K1, MAP4K2, MAP4K3, MAP4K3-DT, MAP4K4, MAP4K5, MAP6, MAP6D1, MAP7, MAP7-AS1, MAP7D1, MAP7D3,
MAP9, MAPDA, MAPK1, MAPK10, MAPK11, MAPK12, MAPK13, MAPK14, MAPK15, MAPK1IP1L, MAPK3, MAPK4, MAPK6, MAPK6-DT, MAPK7, MAPK8, MAPK8IP1, MAPK8IP2, MAPK8IP3, MAPK9, MAPK9-DT, MAPKAP1, MAPKAPK2, MAPKAPK3, MAPKAPK5,
MAPKAPK5-AS1, MAPKBP1, MAPRE1, MAPRE1P3, MAPRE2, MAPRE3, MAPT, MAPT-IT1, MARCHF1, MARCHF10, MARCHF10-DT, MARCHF2, MARCHF3, MARCHF4, MARCHF5, MARCHF6, MARCHF6-DT, MARCHF7, MARCHF8, MARCHF9, MARCKS, MARF1, MARK1, MARK2, MARK3,
MARK4, MARS1, MARS2, MARVELD1, MARVELD2, MASCRNA, MASP1, MASP2, MAST1, MAST2, MAST3, MAST4, MASTL, MAT2A, MAT2B, MATCAP1, MATCAP2, MATK, MATN1, MATN1-AS1, MATN2, MATN3, MATR3, MAU2, MAVS,
MAX, MAZ, MBD1, MBD2, MBD3, MBD3L1, MBD4, MBD5, MBD6, MBIP, MBL1P, MBLAC1, MBLAC2, MBNL1, MBNL1-AS1, MBNL2, MBNL3, MBOAT1, MBOAT2, MBOAT7, MBP, MBTD1, MBTPS1, MBTPS2, MC1R,
MC3R, MC4R, MC5R, MCAM, MCAT, MCC, MCCC1, MCCC2, MCEE, MCEMP1, MCF2L, MCF2L2, MCF2L2P1, MCFD2, MCHR1, MCIDAS, MCL1, MCM10, MCM2, MCM3, MCM3AP, MCM3AP-AS1, MCM4, MCM5, MCM6,
MCM7, MCM8, MCM8-AS1, MCM9, MCMBP, MCMDC2, MCOLN1, MCOLN2, MCOLN3, MCPH1, MCPH1-DT, MCRIP1, MCRIP2, MCRS1, MCTP1, MCTP2, MCTS1, MCTS2, MCU, MCUB, MCUR1, MDC1, MDFI, MDFIC, MDGA1,
MDH1, MDH1B, MDH2, MDK, MDM2, MDM4, MDN1, MDP1, ME1, ME2, ME3, MEA1, MEAF6, MEAK7, MECOM, MECP2, MECR, MED1, MED10, MED11, MED12, MED12L, MED13, MED13L, MED14,
MED15, MED16, MED17, MED18, MED19, MED20, MED21, MED22, MED23, MED24, MED25, MED26, MED27, MED28, MED28-DT, MED29, MED30, MED31, MED4, MED6, MED7, MED8, MED9, MEF2A, MEF2C,
MEF2C-AS1, MEF2D, MEFV, MEGF11, MEGF6, MEGF8, MEGF9, MEI1, MEIG1, MEIKIN, MEIOB, MEIOC, MEIS1, MEIS1-AS2, MEIS2, MEIS3, MELK, MELTF, MELTF-AS1, MEMO1, MEN1, MEOX1, MEPCE, MERTK, MESD,
MESP1, MEST, MESTIT1, MESTP3, MET, METAP1, METAP1D, METAP2, Metazoa_SRP, METRN, METRNL, METTL1, METTL13, METTL14, METTL14-DT, METTL15, METTL16, METTL17, METTL18, METTL21A, METTL21AP1, METTL22, METTL23, METTL24, METTL25,
METTL25B, METTL26, METTL27, METTL2A, METTL2B, METTL3, METTL4, METTL5, METTL6, METTL8, METTL9, MEX3A, MEX3B, MEX3C, MEX3D, MFAP1, MFAP2, MFAP3, MFAP4, MFF, MFF-DT, MFGE8, MFHAS1, MFN1, MFN2,
MFNG, MFSD1, MFSD11, MFSD12, MFSD2A, MFSD2B, MFSD6, MFSD8, MGA, MGAM, MGARP, MGAT1, MGAT2, MGAT3, MGAT4A, MGAT4B, MGAT4D, MGAT5, MGAT5B, MGC12916, MGC16275, MGLL, MGME1, MGMT, MGP,
MGRN1, MGST1, MGST3, MHENCR, MIA2, MIA2-AS1, MIA3, MIAT, MIATNB, MIB1, MIB2, MICA, MICAL1, MICAL2, MICAL3, MICALL1, MICALL2, MICB, MICF, MICOS10, MICOS10-DT, MICOS13, MICU1, MICU2, MICU3,
MID1, MID2, MIDEAS, MIDEAS-AS1, MIDN, MIEF1, MIEF2, MIEN1, MIER1, MIER2, MIER3, MIF, MIF4GD, MIF4GD-DT, MIGA1, MIGA2, MIIP, MILIP, MIMS1, MIMS2, MINAR1, MINCR, MINDY1, MINDY2, MINDY2-DT,
MINDY3, MINDY4, MINK1, MINPP1, MIOS, MIOX, MIP, MIPEP, MIPEPP3, MIPOL1, MIR101-1, MIR106AHG, MIR1193, MIR1205, MIR1207, MIR1224, MIR1226, MIR124-1HG, MIR1244-2, MIR1244-4, MIR1245A, MIR1245B, MIR1258, MIR1260B, MIR1263,
MIR1275, MIR1276, MIR1282, MIR1288, MIR1289-1, MIR129-2, MIR1293, MIR1294, MIR1296, MIR1299, MIR1302-3, MIR1302-5, MIR130AHG, MIR1322, MIR1343, MIR137HG, MIR142HG, MIR146B, MIR1470, MIR148A, MIR150, MIR151B, MIR152, MIR153-1, MIR1538,
MIR155HG, MIR15B, MIR16-2, MIR17HG, MIR181B2, MIR184, MIR186, MIR191, MIR1915, MIR1915HG, MIR193A, MIR193BHG, MIR203A, MIR210, MIR210HG, MIR2113HG, MIR223HG, MIR2276, MIR22HG, MIR23A, MIR23C, MIR2467, MIR26B, MIR27A, MIR298,
MIR301B, MIR30E, MIR3116-1, MIR3124, MIR3127, MIR3132, MIR3138, MIR3140, MIR3142HG, MIR3143, MIR3145, MIR3150A, MIR3150BHG, MIR3153, MIR3155A, MIR3173, MIR3177, MIR3178, MIR3180-5, MIR3181, MIR3188, MIR3190, MIR3195, MIR3199-2, MIR320A,
MIR320C1, MIR324, MIR325HG, MIR33B, MIR342, MIR345, MIR34AHG, MIR34B, MIR34C, MIR3613, MIR3621, MIR3659HG, MIR365A, MIR3661, MIR3662, MIR3663, MIR3665, MIR3667HG, MIR3677, MIR3678, MIR3679, MIR3680-1, MIR3680-2, MIR3681HG, MIR3692,
MIR375, MIR376A2, MIR376B, MIR376C, MIR378A, MIR378D2HG, MIR380, MIR3912, MIR3913-1, MIR3928, MIR3934, MIR3936HG, MIR3939, MIR3945HG, MIR3974, MIR425, MIR4252, MIR4257, MIR4258, MIR4266, MIR4269, MIR4281, MIR4284, MIR4287, MIR4298,
MIR4300HG, MIR4305, MIR4307HG, MIR4309, MIR4316, MIR432, MIR4320, MIR4322, MIR4420, MIR4422HG, MIR4425, MIR4431, MIR4433B, MIR4434, MIR4435-2HG, MIR4437, MIR4447, MIR4449, MIR4453HG, MIR4458HG, MIR4470, MIR4471, MIR4479, MIR4481, MIR4482,
MIR4492, MIR4493, MIR449C, MIR4500HG, MIR4505, MIR4507, MIR4512, MIR4513, MIR4515, MIR4519, MIR4521, MIR4522, MIR4524A, MIR4525, MIR4526, MIR4527HG, MIR4530, MIR4531, MIR4536-1, MIR4537, MIR4538, MIR4539, MIR4637, MIR4638, MIR4641,
MIR4643, MIR4645, MIR4648, MIR4650-1, MIR4656, MIR4659A, MIR4663, MIR4664, MIR4665, MIR4670, MIR4672, MIR4674, MIR4677, MIR4679-1, MIR4703, MIR4708, MIR4710, MIR4716, MIR4727, MIR4729, MIR4733, MIR4734, MIR4736, MIR4737, MIR4740,
MIR4743, MIR4746, MIR4754, MIR4757, MIR4767, MIR4774, MIR4777, MIR4779, MIR4783, MIR4787, MIR4795, MIR4796, MIR4802, MIR486-2, MIR4999, MIR5000, MIR503, MIR5087, MIR5091, MIR5093, MIR5094, MIR5188, MIR5194, MIR548AH, MIR548AL,
MIR548AT, MIR548AV, MIR548AW, MIR548B, MIR548D2, MIR548F1, MIR548F3, MIR548H3, MIR548S, MIR548X, MIR550A1, MIR550B1, MIR554, MIR5571, MIR5584, MIR5587, MIR567, MIR5689HG, MIR5695, MIR5696, MIR570, MIR5708, MIR571, MIR5739, MIR574,
MIR576, MIR5787, MIR583HG, MIR590, MIR596, MIR599, MIR600HG, MIR602, MIR6068, MIR6075, MIR6077, MIR6080, MIR6089, MIR6090, MIR6126, MIR6133, MIR615, MIR619, MIR621, MIR626, MIR627, MIR633, MIR635, MIR638, MIR647,
MIR6508, MIR6515, MIR654, MIR663B, MIR670, MIR6731, MIR6737, MIR6750, MIR6769A, MIR6774, MIR6776, MIR6777, MIR6780A, MIR6781, MIR6790, MIR6793, MIR6797, MIR6813, MIR6815, MIR6821, MIR6825, MIR6826, MIR6832, MIR6839, MIR6841,
MIR6842, MIR6853, MIR6855, MIR6860, MIR6864, MIR6865, MIR6868, MIR6871, MIR6876, MIR6881, MIR6882, MIR6891, MIR6892, MIR7-3, MIR7-3HG, MIR7155, MIR744, MIR760, MIR762, MIR762HG, MIR7845, MIR7848, MIR7850, MIR7974, MIR8053,
MIR8054, MIR8068, MIR8073, MIR8079, MIR874, MIR875, MIR877, MIR9-1, MIR9-1HG, MIR9-3HG, MIR924HG, MIR933, MIR942, MIR99AHG, MIRLET7I, MIRLET7IHG, MIS12, MIS18A, MIS18BP1, MISFA, MISO1, MISP3, MITD1, MIX23, MKI67,
MKKS, MKLN1, MKLN1-AS, MKNK1, MKNK2, MKRN1, MKRN2, MKS1, MKX, MLC1, MLEC, MLECP1, MLF1, MLF1-DT, MLF2, MLH1, MLH3, MLKL, MLLT1, MLLT10, MLLT11, MLLT3, MLLT6, MLPH, MLST8,
MLX, MLXIP, MLXIPL, MLYCD, MMAB, MMACHC, MMADHC, MMADHC-DT, MMD, MMP11, MMP15, MMP16, MMP17, MMP2, MMP20, MMP23B, MMP24, MMP24OS, MMP25, MMP26, MMP28, MMP3, MMRN1, MMRN2, MMS19,
MMS22L, MMUT, MN1, MNAT1, MND1, MNDA, MNMIP1, MNS1, MNT, MNX1, MNX1-AS2, MOAP1, MOB1A, MOB1B, MOB3A, MOB3B, MOB3C, MOB4, MOCOS, MOCS2, MOCS2-DT, MOCS3, MOGS, MOK, MON1A,
MON1B, MON2, MORC2, MORC2-AS1, MORC3, MORC4, MORF4L1, MORF4L1P5, MORF4L2, MORN1, MORN2, MORN3, MORN4, MORN5, MOSMO, MOSPD1, MOSPD2, MOSPD3, MOV10, MOV10L1, MPC1, MPC2, MPDU1, MPDU1-AS1, MPG,
MPHOSPH10, MPHOSPH10P1, MPHOSPH6, MPHOSPH8, MPHOSPH9, MPI, MPLKIP, MPND, MPP1, MPP2, MPP3, MPP7, MPPE1, MPPED2, MPRIP, MPST, MPV17, MPV17L2, MPZL1, MPZL2, MPZL3, MR1, MRAP, MRAS, MRC2,
MRE11, MRFAP1, MRFAP1L1, MRFAP1L2, MRGBP, MRGPRF, MRGPRF-AS1, MRGPRG-AS1, MRGPRX1, MRGPRX2, MRI1, MRM1, MRM2, MRM3, MRNIP, MRNIP-DT, MRO, MROH1, MROH3P, MROH5, MROH6, MROH8, MRPL1, MRPL10, MRPL11,
MRPL12, MRPL13, MRPL14, MRPL15, MRPL16, MRPL17, MRPL18, MRPL19, MRPL2, MRPL20, MRPL20-AS1, MRPL21, MRPL22, MRPL24, MRPL27, MRPL28, MRPL3, MRPL30, MRPL32, MRPL33, MRPL34, MRPL35, MRPL36, MRPL37, MRPL38,
MRPL39, MRPL4, MRPL40, MRPL42, MRPL43, MRPL44, MRPL45, MRPL46, MRPL47, MRPL48, MRPL49, MRPL50, MRPL51, MRPL52, MRPL53, MRPL54, MRPL55, MRPL57, MRPL58, MRPL9, MRPS10, MRPS10P1, MRPS11, MRPS12, MRPS14,
MRPS15, MRPS16, MRPS17, MRPS18A, MRPS18B, MRPS18C, MRPS2, MRPS21, MRPS22, MRPS23, MRPS24, MRPS25, MRPS26, MRPS27, MRPS28, MRPS30, MRPS30-DT, MRPS31, MRPS31P5, MRPS33, MRPS34, MRPS35, MRPS5, MRPS6, MRPS7,
MRPS9, MRPS9-AS1, MRRF, MRS2, MRTFA, MRTFB, MRTO4, MS4A14, MS4A7, MSANTD2, MSANTD2-AS1, MSANTD3, MSANTD4, MSC, MSC-AS1, MSH2, MSH3, MSH5, MSH5-SAPCD1, MSH6, MSI1, MSI2, MSL1, MSL2, MSL3,
MSL3P1, MSLNL, MSMO1, MSMP, MSN, MSR1, MSRB1, MSS51, MST1, MST1R, MSTO1, MT-CYB, MT-ND1, MT-ND2, MT-ND3, MT-ND4, MT-ND4L, MT-ND5, MT-ND6, MT-RNR1, MT-RNR2, MT-TE, MT-TF, MT-TG, MT-TI,
MT-TL1, MT-TM, MT-TP, MT-TR, MT-TT, MT-TV, MT1A, MT1E, MT1F, MT1G, MT1H, MT1IP, MT1X, MT2A, MT3, MTA1, MTA1-DT, MTA2, MTA3, MTAP, MTARC2, MTATP6P20, MTATP6P26, MTBP, MTCH1,
MTCH2, MTCL1, MTCL2, MTCL3, MTCO1P12, MTCO1P21, MTCO2P12, MTCO2P21, MTCO2P31, MTCO3P12, MTCO3P20, MTCP1, MTCYBP6, MTDH, MTDHP4, MTDHP5, MTERF1, MTERF2, MTERF3, MTERF4, MTF1, MTF2, MTFMT, MTFP1, MTFR1,
MTFR1L, MTFR2, MTG1, MTG2, MTHFD1, MTHFD1L, MTHFD2, MTHFD2L, MTHFD2P7, MTHFR, MTHFS, MTHFSD, MTIF2, MTIF3, MTLN, MTM1, MTMR10, MTMR11, MTMR12, MTMR14, MTMR2, MTMR3, MTMR4, MTMR8, MTMR9,
MTMR9LP, MTNAP1, MTNAP1P1, MTND1P15, MTND1P28, MTND2P28, MTND2P7, MTND3P10, MTND4LP24, MTND5P11, MTND5P12, MTND5P4, MTND6P16, MTND6P5, MTO1, MTOR, MTPAP, MTPN, MTR, MTRES1, MTREX, MTRF1, MTRF1L, MTRFR, MTRR,
MTSS1, MTTP, MTURN, MTUS1, MTUS1-DT, MTX1, MTX2, MTX3, MUC1, MUC12, MUC12-AS1, MUC13, MUC15, MUC19, MUC20, MUC3A, MUC4, MUC6, MUCL1, MUCL3, MUL1, MUS81, MUTYH, MVB12A, MVB12B,
MVD, MVK, MVP, MX1, MX2, MXD1, MXD3, MXD4, MXI1, MXRA7, MXRA8, MYADM, MYB, MYBBP1A, MYBL1, MYBL2, MYBPH, MYC, MYCBP, MYCBP2, MYCBP2-AS1, MYCBP2-AS2, MYCBPAP, MYCL, MYCL-AS1,
MYCN, MYCNOS, MYCNUT, MYD88, MYDGF, MYEF2, MYEOV, MYG1, MYH10, MYH14, MYH16, MYH9, MYH9-DT, MYL1, MYL11, MYL12-AS1, MYL12A, MYL12B, MYL5, MYL6, MYL6B, MYL6B-AS1, MYLIP, MYLK, MYLK3,
MYMX, MYNN, MYO10, MYO15A, MYO15B, MYO16, MYO18A, MYO18B, MYO19, MYO1A, MYO1B, MYO1C, MYO1D, MYO1D-DT, MYO1E, MYO1F, MYO1G, MYO3A, MYO3B-AS1, MYO5A, MYO5B, MYO5C, MYO6, MYO7A, MYO7B,
MYO9A, MYO9B, MYOF, MYOG, MYOM1, MYOM2, MYOM3, MYORG, MYOT, MYPOP, MYRF, MYRF-AS1, MYRIP, MYT1L, MZB1, MZF1, MZT1, MZT2A, MZT2B, N4BP1, N4BP2, N4BP2L1, N4BP2L2, N4BP3, NAA10,
NAA15, NAA16, NAA20, NAA25, NAA30, NAA35, NAA38, NAA40, NAA50, NAA50P2, NAA60, NAA80, NAAA, NAALADL1, NAALADL2, NAB1, NAB2, NABP1, NABP2, NACA, NACAD, NACC1, NACC2, NADK, NADK2,
NADSYN1, NAE1, NAF1, NAGA, NAGK, NAGLU, NAGPA, NAGPA-AS1, NAGS, NAIF1, NALF1, NALT1, NAMPT, NAMPT-AS1, NANOGP6, NANOS1, NANOS3, NANP, NANS, NAP1L1, NAP1L1P3, NAP1L3, NAP1L4, NAP1L4P3, NAPA,
NAPB, NAPEPLD, NAPG, NAPRT, NAPSA, NARF, NARF-AS2, NARS1, NARS2, NASP, NAT1, NAT10, NAT14, NAT16, NAT9, NATD1, NAV1, NAV2, NAV3, NAXD, NAXD-AS1, NAXE, NAXEP1, NBAS, NBDY,
NBEA, NBEAL1, NBEAL2, NBN, NBPF1, NBPF11, NBPF12, NBPF15, NBPF19, NBPF25P, NBPF26, NBPF3, NBR1, NBR2, NCALD, NCAM1, NCAM1-AS2, NCAM2, NCAPD2, NCAPD3, NCAPG, NCAPG2, NCAPH, NCAPH2, NCBP1,
NCBP2, NCBP2AS2, NCBP2L, NCBP3, NCCRP1, NCDN, NCEH1, NCF2, NCF4, NCK1, NCK1-DT, NCK2, NCKAP1, NCKAP1L, NCKAP5L, NCKIPSD, NCLN, NCOA1, NCOA2, NCOA3, NCOA4, NCOA5, NCOA5LP, NCOA6, NCOA7,
NCOR1, NCOR2, NCR2, NCR3, NCR3LG1, NCSTN, NDC1, NDC80, NDE1, NDEL1, NDFIP1, NDFIP2, NDFIP2-AS1, NDNF, NDOR1, NDP-AS1, NDRG1, NDRG2, NDRG3, NDRG4, NDST2, NDST3, NDUFA1, NDUFA10, NDUFA11,
NDUFA12, NDUFA13, NDUFA2, NDUFA3, NDUFA5, NDUFA6, NDUFA6-DT, NDUFA7, NDUFA8, NDUFA9, NDUFAB1, NDUFAB1P1, NDUFAF1, NDUFAF3, NDUFAF4, NDUFAF5, NDUFAF6, NDUFAF7, NDUFAF8, NDUFB1, NDUFB10, NDUFB11, NDUFB11P1, NDUFB2, NDUFB2-AS1,
NDUFB3, NDUFB4, NDUFB4P1, NDUFB4P9, NDUFB5, NDUFB6, NDUFB7, NDUFB8, NDUFB9, NDUFB9P1, NDUFC1, NDUFC2, NDUFC2-KCTD14, NDUFS1, NDUFS2, NDUFS3, NDUFS5, NDUFS6, NDUFS7, NDUFS8, NDUFV1, NDUFV1-DT, NDUFV2, NDUFV2-AS1, NDUFV3,
NEAT1, NEB, NEBL, NECAB2, NECAB3, NECAP1, NECAP1P2, NECAP2, NECTIN1, NECTIN1-AS1, NECTIN2, NECTIN2P1, NECTIN3, NEDD1, NEDD4, NEDD4L, NEDD8, NEDD8-MDP1, NEDD9, NEFL, NEFM, NEGR1, NEIL1, NEIL2, NEIL3,
NEK1, NEK10, NEK11, NEK2, NEK2-DT, NEK4, NEK4P2, NEK5, NEK6, NEK7, NEK8, NEK9, NELFA, NELFB, NELFCD, NELFE, NELL2, NEMF, NEMP1, NEMP2, NEMP2-DT, NENF, NEO1, NEPRO-AS1, NES,
NET1, NETO2, NEU1, NEU3, NEURL1, NEURL1B, NEURL2, NEURL3, NEURL4, NEUROG3, NEXN, NF1, NF1P6, NF2, NFASC, NFAT5, NFATC1, NFATC2, NFATC2IP, NFATC3, NFATC4, NFE2, NFE2L1, NFE2L1-DT, NFE2L2,
NFE2L3, NFIA, NFIA-AS1, NFIB, NFIC, NFIL3, NFIX, NFKB1, NFKB2, NFKBIA, NFKBIB, NFKBID, NFKBIE, NFKBIL1, NFKBIZ, NFRKB, NFS1, NFU1, NFX1, NFXL1, NFYA, NFYB, NFYC, NGDN, NGF,
NGFR, NGLY1, NGRN, NHEJ1, NHERF1, NHERF2, NHLRC1, NHLRC2, NHLRC3, NHLRC4, NHP2, NHSL1, NIBAN1, NIBAN2, NIBAN3, NICN1, NICOL1, NID1, NID2, NIF3L1, NIFK, NIFK-AS1, NIFKP6, NIFKP9, NIM1K,
NIN, NINJ1, NINJ2, NINJ2-AS1, NIP7, NIPA1, NIPA2, NIPAL1, NIPAL2, NIPAL3, NIPAL4, NIPBL, NIPSNAP1, NIPSNAP2, NIPSNAP3A, NIPSNAP3B, NISCH, NIT1, NIT2, NKAIN1, NKAIN3, NKAIN4, NKAP, NKAPD1, NKAPP1,
NKD1, NKG7, NKILA, NKIRAS1, NKIRAS2, NKPD1, NKRF, NKTR, NKX2-1, NKX2-2, NKX2-5, NKX2-6, NKX3-1, NKX3-2, NKX6-1, NLE1, NLGN1, NLGN2, NLGN4X, NLK, NLN, NLRC3, NLRC5, NLRP1, NLRP2,
NLRP3, NLRP6, NLRX1, NMB, NMBR, NMD3, NME1, NME1-NME2, NME2, NME3, NME6, NME7, NME9, NMI, NMNAT1, NMNAT3, NMRAL1, NMRK1, NMT1, NMT2, NMU, NMUR1, NNAT, NNMT, NNT,
NOA1, NOAZFP, NOB1, NOC2L, NOC3L, NOC4L, NOCT, NOD1, NOD2, NOG, NOL10, NOL11, NOL12, NOL3, NOL4, NOL4L, NOL4L-AS1, NOL6, NOL7, NOL8, NOL9, NOLC1, NOM1, NOMO2, NONO,
NOP10, NOP14, NOP16, NOP2, NOP53, NOP56, NOP58, NOP9, NOPCHAP1, NORAD, NOS1AP, NOS3, NOSIP, NOTCH1, NOTCH2, NOTCH2NLA, NOTCH4, NOTUM, NOVA1, NOVA1-DT, NOX4, NOXA1, NOXO1, NPAP1P4, NPAP1P6,
NPAS1, NPAS2, NPAS3, NPAS4, NPAT, NPC1, NPC2, NPDC1, NPEPPS, NPFF, NPHP1, NPHP3, NPHP3-ACAD11, NPHP3-AS1, NPHP4, NPHS1, NPHS2, NPIPB2, NPL, NPLOC4, NPM1, NPM2, NPM3, NPNT, NPPB,
NPPC, NPR1, NPR3, NPRL2, NPRL3, NPTN, NPTX1, NPTXR, NPVF, NPW, NPY2R, NPY5R, NQO1-AS1, NQO1-DT, NQO2, NQO2-AS1, NR1D1, NR1D2, NR1H2, NR1H3, NR1I2, NR2C1, NR2C2, NR2C2AP, NR2E1,
NR2F1-AS1, NR2F2, NR2F2-AS1, NR2F6, NR3C1, NR3C1P1, NR3C2, NR4A1, NR4A2, NR4A3, NR5A2, NR6A1, NRAD1, NRARP, NRAS, NRAV, NRBF2, NRBP1, NRBP2, NRCAM, NRDC, NRDE2, NREP, NRF1, NRG1,
NRG2, NRG3, NRG4, NRGN, NRIP1, NRIP3, NRIP3-DT, NRK, NRL, NRN1, NRN1L, NRP1, NRP2, NRROS, NRSN2, NRSN2-AS1, NRXN1, NRXN2, NRXN2-AS1, NRXN3, NSA2, NSD1, NSD2, NSD3, NSFL1C,
NSG1, NSL1, NSMAF, NSMCE1, NSMCE1-DT, NSMCE2, NSMCE3, NSMCE4A, NSMF, NSRP1, NSUN2, NSUN3, NSUN4, NSUN5, NSUN6, NSUN7, NT5C, NT5C1A, NT5C2, NT5C3A, NT5C3B, NT5DC1, NT5DC1P1, NT5DC2, NT5DC3,
NT5DC4, NT5E, NT5M, NTAN1, NTAQ1, NTF3, NTHL1, NTMT1, NTN1, NTN3, NTNG1, NTNG2, NTPCR, NTRK1, NTRK2, NUB1, NUBP1, NUBP2, NUBPL, NUCB1, NUCB1-AS1, NUCB2, NUCKS1, NUCLEOLIN, NUDC,
NUDCD1, NUDCD2, NUDCD3, NUDT1, NUDT11, NUDT12, NUDT13, NUDT14, NUDT16, NUDT16-DT, NUDT16L1, NUDT17, NUDT18, NUDT19, NUDT2, NUDT21, NUDT22, NUDT3, NUDT4, NUDT5, NUDT6, NUDT7, NUDT8, NUDT9, NUF2,
NUFIP1, NUFIP2, NUMA1, NUMA1-AS1, NUMBL, NUP107, NUP133, NUP153, NUP155, NUP160, NUP188, NUP205, NUP210, NUP214, NUP35, NUP37, NUP42, NUP43, NUP50, NUP50-DT, NUP54, NUP58, NUP62, NUP85, NUP88,
NUP93, NUP93-DT, NUP98, NUS1, NUSAP1, NUTF2, NUTM1, NUTM2A-AS1, NUTM2B-AS1, NVL, NXF1, NXN, NXNL2, NXPE1, NXPE2P1, NXPE3, NXPH3, NXPH4, NXT1, NYAP1, OARD1, OAS1, OAS2, OAS3, OASL,
OASL2P, OAT, OAZ1, OAZ2, OAZ3, OBI1, OBI1-AS1, OBSCN, OBSCN-AS1, OBSL1, OCEL1, OCIAD1, OCIAD1-AS1, OCIAD2, OCRL, ODAD1, ODAD3, ODAD4, ODAPH, ODC1, ODF1, ODF2, ODF2-AS1, ODF2L, ODF4,
ODR4, OFD1, OGA, OGDH, OGFOD1, OGFOD2, OGFOD3, OGFR, OGFR-AS1, OGFRL1, OGG1, OGT, OIP5, OIP5-AS1, OLA1, OLAH, OLFM1, OLFM2, OLFML2A, OLFML2B, OLIG1, OLIG3, OLMALINC, OLR1, OMA1,
ONECUT1, ONECUT2, OPA1, OPA3, OPCML, OPCML-IT1, OPLAH, OPN1SW, OPN3, OPN5, OPRL1, OPTC, OPTN, OR10A2, OR10AE3P, OR10AH1P, OR10C1, OR10H4, OR10J1, OR10J9P, OR10Q2P, OR10W1, OR11M1P, OR12D3, OR13A1,
OR13C2, OR13E1P, OR14C36, OR1AB1P, OR1F2P, OR2A14, OR2A2, OR2AG2, OR2AJ1, OR2B6, OR2H1, OR2I1, OR2T4, OR2U1P, OR2V2, OR4A15, OR4A21P, OR4C45, OR4D9, OR4F15, OR4F6, OR4K11P, OR4K14, OR4K15, OR4K3,
OR4K5, OR4K6P, OR4K8P, OR4W1P, OR51B6, OR51C1, OR52M1, OR52Q1P, OR52S1P, OR56B3P, OR5A1, OR5D3, OR5I1, OR5J1P, OR5P4P, OR6C6, OR6C71P, OR6C7P, OR6K6, OR6N1, OR6X1, OR7E14P, OR7E23P, OR7E94P, OR7G1,
OR8I1P, OR9A4, OR9M1P, OR9R1P, ORAI1, ORAI2, ORAI3, ORC1, ORC2, ORC3, ORC4, ORC5, ORC6, ORMDL1, ORMDL2, ORMDL3, OS9, OSBP, OSBP2, OSBPL10, OSBPL11, OSBPL1A, OSBPL3, OSBPL5, OSBPL6,
OSBPL7, OSBPL8, OSBPL9, OSCAR, OSCP1, OSER1, OSER1-DT, OSGEP, OSGEPL1, OSGEPL1-AS1, OSGIN1, OSGIN2, OSM, OSR2, OST4, OSTC, OSTF1, OSTM1, OTOGL, OTOP2, OTOP3, OTOR, OTP, OTUB1, OTUB2,
OTUD1, OTUD3, OTUD4, OTUD5, OTUD6B, OTUD6B-AS1, OTUD7A, OTUD7B, OTULIN, OTULIN-DT, OTULINL, OTX1, OTX2, OVCA2, OVOL1-AS1, OXA1L, OXA1L-DT, OXCT1, OXGR1, OXLD1, OXNAD1, OXR1, OXSM, OXSR1, OXTR,
P2RX1, P2RX4, P2RX5, P2RX5-TAX1BP3, P2RX6, P2RX7, P2RY11, P2RY14, P2RY2, P2RY8, P3H1, P3H3, P3H4, P4HA1, P4HA2, P4HA3-AS1, P4HB, P4HTM, PA2G4, PAAF1, PABIR1, PABIR2, PABIR3, PABPC1, PABPC1L,
PABPC4, PABPN1, PACC1, PACRG, PACRGL, PACS1, PACS2, PACSIN1, PACSIN2, PACSIN3, PADI2, PAF1, PAFAH1B1, PAFAH1B2, PAFAH1B3, PAFAH2, PAG1, PAGR1, PAH, PAICS, PAIP1, PAIP2, PAIP2B, PAK1, PAK1IP1,
PAK2, PAK3, PAK4, PAK6-AS1, PALB2, PALD1, PALLD, PALM, PALM2, PALM2AKAP2, PALM3, PALS1, PALS2, PAM, PAM16, PAN2, PAN3, PANDAR, PANK1, PANK1-AS1, PANK2, PANK3, PANK4, PANO1, PANX1,
PAOX, PAPLN, PAPOLA, PAPOLG, PAPSS1, PAQR3, PAQR4, PAQR5-DT, PAQR6, PAQR8, PAQR9, PAQR9-AS1, PARAIL, PARD3, PARD3B, PARD6A, PARD6B, PARD6G, PARG, PARK7, PARK7P1, PARL, PARLP1, PARM1, PARN,
PARP1, PARP10, PARP11, PARP11-AS1, PARP12, PARP14, PARP15, PARP16, PARP2, PARP3, PARP4, PARP6, PARP8, PARP9, PARPBP, PARS2, PARVA, PARVB, PARVG, PASK, PATJ, PATL1, PATL1-DT, PATL2, PATZ1,
PAWR, PAWRP1, PAX2, PAX5, PAX6, PAX7, PAX8, PAX8-AS1, PAX9, PAXBP1, PAXBP1-AS1, PAXIP1, PAXIP1-DT, PBDC1, PBK, PBLD, PBRM1, PBX1, PBX2, PBX3, PBX4, PBXIP1, PC, PCBD1, PCBD2,
PCBP1, PCBP1-AS1, PCBP2, PCBP3, PCBP4, PCCA, PCCB, PCDH1, PCDH10-DT, PCDH12, PCDH17, PCDH19, PCDH7, PCDH8, PCDH9, PCDHA1, PCDHA11, PCDHA2, PCDHA5, PCDHAC1, PCDHB2, PCDHB8, PCDHGA11, PCDHGA6, PCDHGA9,
PCDHGB3, PCDHGB5, PCDHGC3, PCED1A, PCED1B, PCED1B-AS1, PCF11, PCGEM1, PCGF1, PCGF2, PCGF3, PCGF3-AS1, PCGF5, PCGF6, PCID2, PCIF1, PCK2, PCLAF, PCLO, PCM1, PCMT1, PCMTD1, PCMTD2, PCNA, PCNP,
PCNT, PCNX1, PCNX2, PCNX3, PCNX4, PCNX4-DT, PCOLCE, PCOLCE-AS1, PCOLCE2, PCOTH, PCP2, PCP4L1, PCSK1, PCSK2, PCSK4, PCSK5, PCSK6, PCSK6-AS1, PCSK7, PCTP, PCYOX1, PCYOX1L, PCYT1A, PCYT2, PDAP1,
PDC, PDCD1, PDCD10, PDCD11, PDCD1LG2, PDCD2, PDCD2L, PDCD4, PDCD5, PDCD6, PDCD6IP, PDCD6IPP2, PDCD7, PDCL, PDCL2P1, PDCL3, PDCL3P6, PDE11A, PDE1B, PDE1C, PDE2A, PDE2A-AS1, PDE3A, PDE3B, PDE4A,
PDE4B, PDE4C, PDE4D, PDE4D-AS1, PDE4DIP, PDE4DIPP6, PDE5A, PDE6B, PDE6D, PDE7A, PDE7B, PDE7B-AS1, PDE8A, PDE9A, PDE9A-AS1, PDF, PDGFA, PDGFA-DT, PDGFB, PDGFC, PDGFRA, PDGFRB, PDGFRL, PDHA1, PDHB,
PDHX, PDIA3, PDIA4, PDIA5, PDIA6, PDIK1L, PDK1, PDK2, PDK3, PDLIM1, PDLIM2, PDLIM4, PDLIM5, PDLIM7, PDP1, PDP2, PDPK1, PDPR, PDPR2P, PDRG1, PDS5A, PDS5B, PDSS1, PDSS2, PDXDC1,
PDXK, PDXP, PDXP-DT, PDYN-AS1, PDZD11, PDZD2, PDZD7, PDZD8, PDZD9, PDZRN3, PDZRN4, PEA15, PEAK1, PEAK3, PEBP1, PEBP4, PEBP4-AS1, PECAM1, PECR, PEDS1, PEDS1-UBE2V1, PEF1, PEG10, PELI1, PELI2,
PELI3, PELO, PELO-AS1, PELP1, PELP1-DT, PEMT, PENK, PEPD, PER1, PER2, PER3, PERM1, PERP, PES1, PET100, PET117, PEX1, PEX10, PEX11A, PEX11B, PEX11G, PEX12, PEX13, PEX14, PEX16,
PEX19, PEX2, PEX26, PEX3, PEX39, PEX5, PEX5L, PEX6, PEX7, PFAS, PFDN1, PFDN2, PFDN4, PFDN5, PFDN6, PFKFB1, PFKFB2, PFKFB3, PFKFB3-AS1, PFKFB4, PFKL, PFKM, PFKP, PFN1, PFN2,
PFN4, PGAM1, PGAM1P11, PGAM1P5, PGAM2, PGAM5, PGAP1, PGAP2, PGAP3, PGAP4, PGAP6, PGBD1, PGBD2, PGBD4, PGCKA1, PGD, PGF, PGGHG, PGK1, PGLS, PGLS-DT, PGM1, PGM2, PGM2L1, PGM3,
PGP, PGPEP1, PGR, PGRMC1, PGRMC2, PGS1, PHACTR2, PHACTR2P1, PHACTR3, PHACTR4, PHAF1, PHAX, PHB1, PHB1P4, PHB2, PHC1, PHC2, PHC3, PHETA1, PHETA2, PHF1, PHF10, PHF11, PHF12, PHF13,
PHF14, PHF19, PHF2, PHF20, PHF20L1, PHF21A, PHF21B, PHF23, PHF3, PHF5A, PHF6, PHF7, PHF8, PHGDH, PHIP, PHKA2, PHKB, PHKG1, PHKG2, PHLDA1, PHLDA1-AS1, PHLDA3, PHLDB1, PHLDB2, PHLDB3,
PHLPP1, PHLPP2, PHOSPHO1, PHOSPHO2, PHOX2A, PHOX2B, PHPT1, PHRF1, PHTF1, PHTF2, PHYH, PHYHIPL, PHYKPL, PI16, PI4K2A, PI4K2B, PI4KA, PI4KB, PIAS1, PIAS2, PIAS3, PIAS4, PIBF1, PICALM, PICART1,
PICK1, PIDD1, PIERCE1, PIERCE2, PIEZO1, PIEZO2, PIF1, PIGA, PIGB, PIGBOS1, PIGC, PIGF, PIGG, PIGH, PIGK, PIGL, PIGM, PIGN, PIGO, PIGO-AS1, PIGP, PIGQ, PIGS, PIGT, PIGU,
PIGV, PIGW, PIGX, PIGY, PIGZ, PIH1D1, PIH1D2, PIK3AP1, PIK3C2A, PIK3C2B, PIK3C3, PIK3CA, PIK3CA-DT, PIK3CB, PIK3CD, PIK3CD-AS1, PIK3CD-AS2, PIK3CG, PIK3IP1, PIK3R1, PIK3R2, PIK3R3, PIK3R4, PIK3R5, PIK3R5-DT,
PIK3R6, PIKFYVE, PILRB, PIM1, PIM2, PIM3, PIMREG, PIN1, PIN1-DT, PIN4, PINK1, PINK1-AS, PINLYP, PINX1, PIP, PIP4K2A, PIP4K2B, PIP4K2C, PIP4P1, PIP5K1A, PIP5K1C, PIP5KL1, PIPOX, PIRT, PISD,
PITHD1, PITPNA, PITPNA-AS1, PITPNB, PITPNC1, PITPNM1, PITPNM2, PITPNM3, PITRM1, PITX1, PITX1-AS1, PITX2, PITX3, PIWIL2, PIWIL4, PIWIL4-AS1, PJA1, PJA2, PJVK, PKD1, PKD1L2, PKD1L3, PKD2, PKD2L2, PKDCC,
PKIA, PKIB, PKIG, PKM, PKMYT1, PKN1, PKN2, PKN3, PKNOX1, PKP1, PKP3, PKP4, PLA1A, PLA2G12A, PLA2G15, PLA2G1B, PLA2G4A, PLA2G4C, PLA2G4D, PLA2G4E-AS1, PLA2G6, PLAA, PLAAT1, PLAAT3, PLAAT4,
PLAAT5, PLAC8, PLAC9, PLAG1, PLAGL1, PLAGL2, PLAT, PLAU, PLAUR, PLB1, PLBD1, PLBD1-AS1, PLBD2, PLCB2, PLCB3, PLCB4, PLCD1, PLCD3, PLCD4, PLCE1, PLCG1, PLCG1-AS1, PLCH1, PLCH2, PLCL1,
PLCL2, PLCXD1, PLCXD2, PLD1, PLD2, PLD3, PLD6, PLEC, PLEK, PLEK2, PLEKHA1, PLEKHA2, PLEKHA3, PLEKHA4, PLEKHA5, PLEKHA7, PLEKHA8, PLEKHA8P1, PLEKHB1, PLEKHB2, PLEKHF1, PLEKHF2, PLEKHG1, PLEKHG2, PLEKHG3,
PLEKHG4, PLEKHG4B, PLEKHG5, PLEKHG6, PLEKHG7, PLEKHH1, PLEKHH2, PLEKHH3, PLEKHJ1, PLEKHM1, PLEKHM2, PLEKHM3, PLEKHN1, PLEKHO1, PLEKHO2, PLGRKT, PLIN2, PLIN3, PLIN4, PLK1, PLK2, PLK3, PLK4, PLK5, PLLP,
PLOD1, PLOD3, PLP2, PLPBP, PLPP1, PLPP2, PLPP5, PLPP6, PLPPR2, PLRG1, PLS1, PLS3, PLSCR1, PLSCR2, PLSCR3, PLSCR4, PLTP, PLXDC1, PLXDC2, PLXNA2, PLXNA3, PLXNA4, PLXNB1, PLXNB2, PLXNB3,
PLXNC1, PLXND1, PM20D1, PM20D2, PMAIP1, PMCH, PMEL, PMEPA1, PMF1, PMF1-BGLAP, PMFBP1, PML, PMM1, PMP22, PMPCA, PMPCB, PMS1, PMS2, PMS2CL, PMS2P3, PMS2P4, PMVK, PNCK, PNISR, PNKD,
PNKP, PNMA1, PNMA2, PNMA5, PNMA8A, PNMA8B, PNMA8C, PNMT, PNN, PNN-AS1, PNO1, PNOC, PNP, PNPLA2, PNPLA4, PNPLA6, PNPLA7, PNPLA8, PNPO, PNPT1, PNRC1, PNRC1-DT, PNRC2, POC1A, POC1B-GALNT4,
POC5, PODXL, PODXL2, POFUT1, POFUT2, POFUT3, POFUT4, POGK, POGLUT1, POGLUT2, POGZ, POLA1, POLA2, POLB, POLD1, POLD2, POLD3, POLD4, POLDIP2, POLDIP3, POLE, POLE2, POLE3, POLE4, POLG,
POLG-DT, POLG2, POLH, POLI, POLK, POLL, POLM, POLN, POLQ, POLR1A, POLR1B, POLR1C, POLR1E, POLR1F, POLR1G, POLR1H, POLR1HASP, POLR2B, POLR2C, POLR2D, POLR2E, POLR2F, POLR2G, POLR2H, POLR2I,
POLR2J4, POLR2K, POLR2L, POLR2M, POLR3A, POLR3B, POLR3C, POLR3D, POLR3E, POLR3F, POLR3G, POLR3GL, POLR3H, POLR3K, POLRMT, POM121, POM121C, POM121L12, POM121L2, POM121L3P, POMGNT1, POMGNT2, POMK, POMP, POMPP1,
POMT1, POMT2, PON2, PON3, POP1, POP4, POP5, POP7, POPDC1, POPDC1-AS1, POPDC3, POR, PORCN, PORCN-DT, POSTN, POT1, POU2AF1, POU2AF2, POU2AF3, POU2F1, POU2F2, POU2F3, POU3F1, POU4F1, POU5F1,
POU6F1, POU6F2, POU6F2-AS1, PP12613, PPA1, PPA2, PPAN, PPAN-P2RY11, PPARA, PPARD, PPARGC1B, PPAT, PPATP1, PPBPP1, PPCDC, PPCS, PPDPF, PPEF1, PPEF2, PPFIA1, PPFIA1P1, PPFIA2, PPFIA2-AS2, PPFIA3, PPFIA4,
PPFIBP1, PPFIBP2, PPHLN1, PPIA, PPIAP26, PPIAP51, PPIAP56, PPIAP65, PPIAP68, PPIAP69, PPIB, PPID, PPIE, PPIF, PPIG, PPIH, PPIL1, PPIL2, PPIL3, PPIL4, PPIL6, PPIP5K2, PPL, PPM1A, PPM1B,
PPM1D, PPM1F, PPM1G, PPM1H, PPM1J, PPM1K, PPM1K-DT, PPM1L, PPM1M, PPM1N, PPME1, PPOX, PPP1CA, PPP1CB, PPP1CC, PPP1R10, PPP1R11, PPP1R12A, PPP1R12A-AS1, PPP1R12B, PPP1R12C, PPP1R13B, PPP1R13B-DT, PPP1R13L, PPP1R14B,
PPP1R14B-AS1, PPP1R14C, PPP1R15A, PPP1R15B, PPP1R16A, PPP1R16B, PPP1R17, PPP1R18, PPP1R1A, PPP1R1B, PPP1R2, PPP1R21, PPP1R26, PPP1R26-AS1, PPP1R26P1, PPP1R35, PPP1R35-AS1, PPP1R36, PPP1R37, PPP1R3B, PPP1R3C, PPP1R3D, PPP1R3E, PPP1R3F, PPP1R3G,
PPP1R42, PPP1R7, PPP1R8, PPP1R9A, PPP1R9B, PPP2CA, PPP2CB, PPP2R1A, PPP2R1B, PPP2R2A, PPP2R2B, PPP2R2D, PPP2R3A, PPP2R3B, PPP2R3C, PPP2R5A, PPP2R5B, PPP2R5C, PPP2R5CP, PPP2R5D, PPP2R5E, PPP3CA, PPP3CA-DT, PPP3CB, PPP3CB-AS1,
PPP3CC, PPP3R1, PPP4C, PPP4R1, PPP4R2, PPP4R3A, PPP4R3B, PPP4R3B-DT, PPP4R4, PPP5C, PPP5D1P, PPP6C, PPP6R1, PPP6R2, PPP6R3, PPRC1, PPT1, PPT2, PPT2-EGFL8, PPTC7, PPWD1, PQBP1, PRADC1, PRADX, PRAF2,
PRAG1, PRAME, PRAME-AS, PRAMEF31P, PRANCR, PRC1, PRC1-AS1, PRCC, PRCD, PRCP, PRDM1, PRDM10, PRDM10-DT, PRDM11, PRDM13, PRDM14, PRDM15, PRDM2, PRDM4, PRDM5, PRDM6-AS1, PRDM8, PRDX1, PRDX2, PRDX4,
PRDX5, PRDX6, PREB, PRELID1, PRELID2, PRELID3A, PRELID3B, PRELID3BP5, PREP, PREP-AS1, PREPL, PREX1, PRF1, PRH1, PRH1-PRR4, PRICKLE1, PRICKLE2, PRICKLE3, PRICKLE4, PRIM1, PRIM2, PRIMA1, PRIMPOL, PRKAA1, PRKAB1,
PRKAB1-AS1, PRKAB2, PRKACA, PRKACB, PRKAG1, PRKAG2, PRKAR1A, PRKAR1AP1, PRKAR1B, PRKAR1B-AS1, PRKAR2A, PRKAR2A-AS1, PRKCA, PRKCB, PRKCD, PRKCE, PRKCG, PRKCH, PRKCH-AS1, PRKCI, PRKCQ, PRKCQ-AS1, PRKCSH, PRKCZ, PRKCZ-AS1,
PRKCZ-DT, PRKD2, PRKD3, PRKD3-DT, PRKDC, PRKG1, PRKN, PRKRA, PRKRIP1, PRKX, PRKY, PRLHR, PRLR, PRMT1, PRMT2, PRMT2IP, PRMT3, PRMT5, PRMT5-DT, PRMT6, PRMT7, PRMT9, PRNP, PRNT, PRO1804,
PROC, PROCA1, PROCR, PRODHLP, PROKR1, PROM1, PRORP, PRORSD1P, PROS1, PROSER1, PROSER2, PROSER2-AS1, PROSER3, PROX1, PROX1-AS1, PRP4K, PRPF18, PRPF19, PRPF3, PRPF31, PRPF38A, PRPF38B, PRPF39, PRPF39-DT, PRPF4,
PRPF40A, PRPF40B, PRPF6, PRPF8, PRPH, PRPS1, PRPS2, PRPSAP1, PRPSAP2, PRR11, PRR12, PRR13, PRR14, PRR14L, PRR15, PRR15L, PRR16, PRR19, PRR27, PRR29, PRR29-AS1, PRR3, PRR35, PRR36, PRR4
